Gene list: Gastritis
Species: Homo sapiens
Database: Harmonizome dataset DISEASES Experimental Gene-Disease Association Evidence Scores 2025
Description: A stomach disease that is an inflammation of the lining of the stomach. (Human Disease Ontology, DOID_4029)
Set type: disease
Association: gene-disease associations by integrating evidence from experimental studies
Measurement: genetic association by data aggregation from genome-wide association and other genetic association studies

Genes (9):
LYPD2, SLURP1, THEM6, PSCA, LYNX1, LY6K, JRK, ARC, SLURP2
